Organism: Homo sapiens
Source: Rat Genome Database Pathway Ontology annotations
Evidence codes: EXP inferred from experiment

Genes annotated directly: EXP from SMPDB (26):
SDS GLDC SARS1 BHMT MAOA SRR AMT DLD PHGDH PSPH PSAT1 GARS1 GLYCTK GCAT ALDH2 SARDH GAMT CBS SHMT2 SHMT1 ALAS1 CTH AGXT GATM DMGDH
GNMT

Pathway: nonketotic hyperglycinemia pathway
An autosomal recessive disorder resulting from alterations in the glycine metabolic pathway.
Identifier: PW:0001808
Synonyms: nonketotic hyperglycinemia disease pathway; non-ketotic hyperglycinemia pathway; nonketotic hyperglycinemia pathway
Parent terms: is a inborn error of amino acid metabolism pathway; is a inborn error of brain metabolic pathway
